Relations of Homo sapiens GAS1 in curated interaction databases, through Pathway Commons

GAS1 interacts with BIRC2 (HPRD) [PMID 11906213]; BIRC3 (HPRD) [PMID 11906213]; CERS2 (BioGRID) [PMID 33961781]; DLK1 (BioGRID/HPRD) [PMID 11846389]; ELAVL1 (BioGRID) [PMID 19322201]; ERRFI1 (BioGRID) [PMID 20351267]; HNF4A (BIND) [PMID 14988562]; RET (IntAct) [PMID 25888394]; SHH (HPRD) [PMID 11572986]; SKP2 (BioGRID) [PMID 34237211]; SLURP1 (BioGRID) [PMID 33961781]; TGOLN2 (BioGRID) [PMID 35696571]; TNIP2 (BioGRID) [PMID 27609421]; ZFP36L2 (BioGRID) [PMID 29449217].